negative regulation of TOR signaling
Candida parapsilosis CDC317, Gene Ontology annotations

Any process that stops, prevents, or reduces the frequency, rate or extent of TOR signaling.

Identifier: GO:0032007
Synonyms: down regulation of TOR signaling pathway; down-regulation of TOR signaling pathway; downregulation of TOR signaling pathway; negative regulation of target of rapamycin signaling pathway; negative regulation of target of rapamycin signalling pathway; negative regulation of TOR signaling pathway
Parent terms: is a regulation of TOR signaling; is a negative regulation of intracellular signal transduction
Regulates: negatively regulates TOR signaling
Child terms with annotated genes: negative regulation of TORC1 signaling (6)
Aspect: biological process
Evidence codes: IEA electronic annotation

Genes annotated directly (1):
- CPAR2_205510 (uncharacterized protein): acts upstream of or within, IEA

Further genes annotated to more specific terms (6):
CPAR2_105560, CPAR2_301250, CPAR2_801550, GCN2, GCN3, SNF1
